# PFKL

Organism: Homo sapiens
Source: miEAA, miRTarBase mature

microRNAs (11):
- hsa-miR-1226-3p
- hsa-miR-128-3p
- hsa-miR-149-5p
- hsa-miR-196b-3p
- hsa-miR-2277-3p
- hsa-miR-330-5p
- hsa-miR-331-3p
- hsa-miR-423-3p
- hsa-miR-484
- hsa-miR-6801-3p
- hsa-miR-6810-3p
